GO term: manganese ion transport
Species: Canis lupus familiaris
Database: Gene Ontology annotations
Description: The directed movement of manganese (Mn) ions into, out of or within a cell, or between cells, by means of some agent such as a transporter or pore.
Identifier: GO:0006828
Parent terms: is a transition metal ion transport
Child terms with annotated genes: manganese ion transmembrane transport (5)
Aspect: biological process
Evidence codes: IBA biological aspect of ancestor; IEA electronic annotation; ISS sequence or structural similarity; NAS non-traceable author statement

Genes annotated directly (5):
- SLC11A1 (solute carrier family 11 member 1): involved in, NAS PMID:12010961; IBA; IEA; ISS
- SLC11A2 (solute carrier family 11 member 2): involved in, IBA; IEA
- SLC30A10 (solute carrier family 30 member 10): involved in, IBA; IEA
- SLC41A2 (solute carrier family 41 member 2): involved in, IEA
- TMEM165 (transmembrane protein 165): involved in, IEA

Further genes annotated to more specific terms (1):
SLC39A8
